Organism: Dictyostelium discoideum
Source: Gene Ontology annotations
Aspect: molecular function
Evidence codes: IBA biological aspect of ancestor; IEA electronic annotation

Genes annotated directly (1):
- DDB_G0292252 (hypothetical protein): enables, IEA; IBA

GO term: 1-phosphatidylinositol-3-kinase regulator activity
Modulates the activity of the enzyme 1-phosphatidylinositol-3-kinase activity.
Identifier: GO:0046935
Synonyms: 1-phosphatidylinositol 3-kinase regulator activity
Parent terms: is a kinase regulator activity
